Organism: Rattus norvegicus
Source: Rat Genome Database, Mammalian Phenotype annotations

Genes whose perturbation gives this phenotype (1):
- Map2k1 (mitogen activated protein kinase kinase 1): PMID:10198244

Further genes annotated to more specific terms (4):
- Add3 (adducin 3)
- Dusp5 (dual specificity phosphatase 5)
- Mc4r (melanocortin 4 receptor)
- Slc6a4 (solute carrier family 6 member 4)

Phenotype: impaired smooth muscle contractility
inability or reduced ability of the smooth muscle to shorten or to develop increased tension
Identifier: MP:0000740
Parent terms: is a impaired muscle contractility
Child terms with annotated genes: decreased vasoconstriction (4)
